# Chloroquine

Organism: Homo sapiens
Source: Harmonizome dataset DrugBank Drug Targets
Set type: drug
Association: protein-drug associations by manual literature curation
Measurement: association by literature curation

An aminoquinoline that is quinoline which is substituted at position 4 by a [5-(diethylamino)pentan-2-yl]amino group at at position 7 by chlorine. It is used for the treatment of malaria, hepatic amoebiasis, lupus erythematosus, light-sensitive skin eruptions, and rheumatoid arthritis. (Chemical Entities of Biological Interest Ontology, CHEBI_3638)

Genes (8):
ABCB1 CYP1A1 CYP2C8 CYP2D6 CYP3A5 GSTA2 TLR9 TNF

Link: http://www.drugbank.ca/drugs/DB00608
